# Autosomal recessive polycystic kidney disease

Organism: Homo sapiens
Source: Enrichr library Rare Diseases GeneRIF ARCHS4 Predictions
Set type: genes associated with a disease
Resource: https://www.ncbi.nlm.nih.gov/gene/about-generif

Genes (200):
ABL1 ACTN4 ADAM9 ADGB AFF4 AGRN ALCAM ALDH3B1 ANKRD52 AP3D1 APOBEC4 APP ARHGAP35 ARHGAP39 ARHGEF12 ARHGEF17 ATN1 BAIAP2L1 BCAR1 BCL9L BLTP2 C11orf16 C1orf87 CAPN2 CCDC146
CCDC17 CCDC187 CCDC190 CCDC33 CCDC78 CD151 CD164L2 CDC42BPB CDHR3 CELSR1 CEP170B CFAP100 CFAP157 CFAP43 CFAP44 CFAP45 CFAP46 CFAP65 CFAP70 CHPF CIBAR2 CIMIP1 CLIC6 CLMN CLXN
CMTM4 CNGA4 CNOT12 COL16A1 CR392000.1 CRACDL CROCC CROCC2 CTNNA1 CTNND1 CUEDC1 CYP4B1 DAG1 DCDC2B DDR1 DNAH10 DNAH12 DNAH2 DNAH3 DNAH5 DNAH6 DNAH9 DNAI1 DNAI2 DRC1
DRC3 DVL3 DYNC1H1 EIF4G1 EPAS1 EPHX1 EVC FAM120A FAM216B FAM81B FHAD1 FKBP10 FLNB FOXJ1 FZD6 GAS2L2 GBF1 GCN1 GPR107 GTF3C1 HDLBP HMGXB3 HUWE1 HYDIN IFT140
IFT172 INPPL1 INTS1 INTS3 IQCE ITGA3 ITGB1 KIAA1671 KIRREL1 LAMB1 LAMB2 LAMC1 LDLRAD1 LMNA LRP1 LRP11 LRP5 LRRC10B LRRC23 LRRC46 LRRC71 LTBP3 MAPK15 MBTPS1 MPRIP
MRC2 MS4A8 MTCL2 MYH9 MYO1C MYOF NCOR2 NDST1 NFE2L1 NHSL3 NIBAN2 NUMA1 NWD1 ODAD1 ODAD2 OSMR PARVA PIEZO1 PKD1P1 PLEKHS1 PLXNA1 PLXNB1 PLXNB2 POFUT2 PRRC2B
PTK7 PTPRF PTPRK RAB11FIP5 RAI1 RHBDF1 RP11-467J12.4 RP11-958N24.1 RRBP1 RSPH1 RSPH4A SAXO2 SCGB1A1 SDC4 SEC16A SEC61A1 SH3BP4 SH3PXD2A SLC12A4 SLC39A7 SLC44A4 SLC4A2 SNTN SNX33 SPAG6
SPATA18 SPEF1 STEAP3 SUN1 TAOK2 TBC1D9B TEAD1 TEKT1 TMEM190 TMEM63B TNRC18 TPPP3 TRIO TSPAN1 TUBB4B UBXN10 VWA3A VWA3B WDR38 WFDC2 ZC3H7B ZDHHC5 ZMYND10 ZNF664 ZSWIM8
